Organism: Candida tropicalis MYA-3404
Source: Gene Ontology annotations
Aspect: molecular function
Evidence codes: IEA electronic annotation

Genes annotated directly (1):
- RBK1: enables, IEA

GO term: ribokinase activity
Catalysis of the reaction: ATP + D-ribose = ADP + D-ribose 5-phosphate.
Identifier: GO:0004747
Parent terms: is a phosphotransferase activity, alcohol group as acceptor; is a carbohydrate kinase activity
